Organism: Candida tropicalis MYA-3404
Source: Gene Ontology annotations
Aspect: biological process
Evidence codes: IEA electronic annotation

Genes annotated directly (1):
- TRR1 (thioredoxin-disulfide reductase): acts upstream of or within, IEA

GO term: determination of adult lifespan
The pathways that regulate the duration of the adult phase of the life-cycle of an animal.
Identifier: GO:0008340
Parent terms: is a multicellular organismal process
